GO term: mitochondrial tRNA 5'-end processing
Species: Macaca mulatta
Database: Gene Ontology annotations
Description: The process in which the 5' end of a pre-tRNA molecule is converted to that of a mature tRNA in the mitochondrion.
Identifier: GO:0097745
Parent terms: is a mitochondrial RNA 5'-end processing; is a mitochondrial tRNA processing; is a tRNA 5'-end processing
Aspect: biological process
Evidence codes: IBA biological aspect of ancestor; IEA electronic annotation

Genes annotated directly (3):
- HSD17B10 (hydroxysteroid 17-beta dehydrogenase 10): involved in, IEA
- PRORP (protein only RNase P catalytic subunit): involved in, IBA; IEA
- TRMT10C (tRNA methyltransferase 10C, mitochondrial RNase P subunit): involved in, IBA; IEA
